# tooth

Organism: Homo sapiens
Source: Harmonizome dataset TISSUES Text-mining Tissue Protein Expression Evidence Scores
Set type: tissue
Association: protein-tissue associations from automated text-mining of biomedical literature
Measurement: association by text-mining

1: One of the hard bony appendages that are borne on the jaws or in many of the lower vertebrates on other bones in the walls of the mouth or pharynx and serve especially for the prehension and mastication of food and as weapons of offense and defense. 2: Any of various usually hard and sharp processes especially about the mouth of an invertebrate. (BRENDA Tissue and Enzyme Source Ontology, BTO_0000397)

Genes (1543):
AMELX, AMELY, DSPP, ENAM, AMBN, MMP20, ALPL, ALPP, ALPG, IBSP, BGLAP, SPP1, CNOT8, SMARCA4, SMARCA2, PAX9, RUNX2, TNFRSF11B, IL1B, BMP2, MSX1, SERPINF2, PHF20, KLK4, TUFT1,
MMD, MEPE, MMP8, ACP3, HEBP1, MMP1, TNFSF11, FN1, HACD1, STATH, CSN1S1, DEDD, SHH, FDPS, BMP4, TGFB1, MSX2, MMP2, AMTN, DMP1, SPARC, GIN1, IL1A, NOTCH1, TIMP1,
CALCA, FGF7, IL6, MMP9, TMEM54, AOPEP, CEMP1, MMP3, TNF, SP7, MMP25, CXCL8, MCAM, BMP7, GPI, FANCL, MGAM, BGN, TAC1, PHEX, MCM8, TLR2, IRF6, MMP13, PTGS2,
FGF2, PCNA, ODAM, CD79A, MUL1, PTCH1, COL1A1, CA9, DCN, TNC, PTH, FAM20A, ALB, TLR4, BARX1, KRT14, PITX2, SACK1H, NES, TIMP2, IMPA1, CTSK, KCP, FGF23, ARPP21,
HSPB7, JUN, PDGFB, CTNNBIP1, NT5M, NOVA2, KAT2B, DEFB4A, CA6, DLX3, CRP, FGF1, LYZ, COL1A2, MGP, SOSTDC1, ANGPTL6, FMOD, CCL2, CD44, NPS, NOG, ELANE, ICAM1, WNT10A,
LTF, AXIN2, KNG1, LPO, PLG, CCN2, KRI1, FOS, F8, PPA1, CD4, MAPK8, VCAN, EDARADD, MMP14, TSPO, NANOG, SOST, IGF1, HTN1, ASPN, MNX1, EDA, DEFB1, TRPV1,
WDR72, CST4, PHPT1, CASP3, TP53, FGF4, FDCSP, CAMP, FAM20C, LEF1, CD34, CC2D2A, GJA1, SHKBP1, PTH1R, FGG, THY1, OFD1, HBA2, LUM, NGF, SLC25A3, LHX6, NANS, OSR2,
OPN3, CCL20, SDC1, GUSB, IVL, TMEM67, CTSB, INPP5E, BMP6, MPO, CAT, OMD, BMP1, DMBT1, CTSC, PTHLH, CSNK2B, DLX5, P2RX3, SMAD2, AHI1, ITGA2, GLI1, CD68, DKK1,
TNFRSF11A, PTPN13, CA10, WDR20, FBN1, SOX2, VWF, NGFR, FGF10, GDF5, FGFR2, S100A8, VEGFB, CDH1, CTSS, SOS1, KCNK6, SOX9, VEGFA, CEP290, HBA1, WARS1, JMJD6, GOT1, GFER,
FGF8, CTSG, F2, HMOX1, APEH, CDKN2A, FBN2, NPHP1, COL17A1, GOT2, DEFB103B, NFIC, VCL, TGFB3, HRAS, OAF, HOPX, DSP, DEFB103A, SGO1, CXCL10, RPGRIP1L, EDC3, VDR, AKT1,
ROGDI, INS, BCS1L, WNT5A, POSTN, KRT4, PRSS21, FGF3, ODAPH, TGFBR2, CCL13, IL17A, DLL1, EVC2, PRPF3, SEBOX, TRPA1, FLNA, CRCT1, NPY, TGFB2, BMP3, HAND1, ELN, BSG,
SERPINH1, RALA, IL1RN, DNAH8, ANXA5, TMEM216, PRAMEF9, PTGER4, TNKS, SERPINB2, TOMM40L, EVC, SMAD4, NOTCH2, CNNM4, EMD, NOD1, DNTT, ITGB1, PERP, CA8, AHSG, EDAR, GDNF, ENO2,
CALB1, MAPK3, RPIA, IL10, C3P1, KRT13, SOD2, ENPP1, ERG, F2R, TNMD, NOTCH2NLA, SIX3, CXCL12, FBL, SPON1, MMP7, S100A9, SDC2, CLDN11, KRT5, CLCN7, DLX1, PTCH2, GDF7,
ADAM28, GLI2, GALNT3, HSPD1, ACTB, SCN10A, TBC1D19, CASP9, CROT, IL4, MYD88, KRT19, SMO, SLC35F6, SPARCL1, PLAU, SP6, MAEA, PTGS1, GJB6, MAPK14, OSM, BAX, NFATC1, CCL3,
NOD2, ACTG1, CST2, ARHGAP6, ABR, F3, B4GALNT2, EGFR, LOX, ITGA6, CTRL, VCAM1, DPT, LHX8, FGFR1, FBLL1, TP63, WNT6, BMPR1A, APLP1, AWAT1, DEFB104B, VIT, GDF11, JAG1,
ITGB6, AMY1C, AMY1B, CCL5, AMY1A, WNT10B, KLF4, ACAN, FBLN7, GREM2, TGFBR1, SPRY4, HMGB1, FXYD1, SIX1, HGF, NTF4, BDNF, PLA2G6, SPRY1, LGR5, HBD, S100A7, ANTXR2, FGF9,
KRT1, AIM2, KLK11, NLRP2, HEXA, ARL13B, TFIP11, MANEAL, GAPDH, FLG, KRT8, PLAT, KMT2A, HBB, TFDP3, ATP5MJ, PER2, CA2, TF, ERCC6, SMAD7, ANKH, LY96, TIMP3, FBLN5,
CALB2, GAS1, SET, AGA, ESD, LAMB2, ZIC2, SLC4A4, CD19, DPP7, GALNS, PMS2P1, IL11, ABCG2, MPPED2, SLC16A8, PNMA2, TERT, KRT18, ITGB3, SPRY2, CLDN1, TRPV2, PER1, CLDN7,
C3orf18, SCN8A, CSHL1, OR4M2, PRRC2A, WRNIP1, TRPM8, LYZL2, CSF1, OCLN, DKK2, SLC24A4, S100A4, PDLIM2, NFKBIA, SPTA1, QRICH1, CACNA1F, CASP8, LRP5, LBP, TGM2, PTGES, CDIPT, KPNA5,
MET, ASB2, PLEKHG5, TLR9, ZNF778, MUC7, ASPA, UBR1, CACNA2D3, CTSL, HTRA2, PXN, SLC35B4, ITGB4, CSF2, GAP43, P2RX7, TYRP1, PRR4, LAP3, CST3, MKI67, GP2, KRT10, POMC,
COL7A1, SCAND1, SLA2, ITGAV, TGFA, NHS, SLC4A2, KRT6B, FST, SDC4, NFKBIL1, TRAF6, CTSD, MFAP2, TMEM11, MRPS27, IRAK1, FUT4, CCR5, KL, NKX2-3, SMAD3, SMAD6, TBX1, CALCR,
PDPN, SLPI, WDR7, LOXL4, LRTM1, SEMA3A, SZRD1, SLC39A13, FBXO2, EIF2AK3, ITGA5, IKBKG, KRT17, SFTA2, EDN1, GLI3, IHH, LAMB3, STAT3, CNTNAP1, DSG3, S100G, NLRP3, BCL7C, GLB1,
TLR1, EXD2, MAX, OGN, OSTM1, FZD1, SH3BP2, IGF2, C1QB, TBX3, BMPR2, CXCL11, CCR2, HAND2, GLT6D1, TWIST1, CDC42EP2, CST1, ATP6V0A1, FGF11, KRT20, NKX6-2, CARD17P, IGFBP5, CD63,
DLX6, MTF1, IGFBP3, TIMP4, ABCB6, SIX2, MATK, ALK, GPC2, GPANK1, KLF10, FOXP3, EPC2, AKR7A2, IKZF3, SLC67A1, MIS18BP1, SCGB3A1, IFNGR2, ZNF22, WNT3A, NDUFA11, DSG1, FOSL1, TNKS2,
H2AX, FGF17, BCOR, SNRNP40, PTGIR, HMGN2, NCAM1, F5, ITGA3, ITGA11, CSNK2A1, ATP6V0D2, MATN4, NR1I2, PDGFRA, CXCR3, DEFA3, TNFSF13B, ESR1, RET, ADSL, TJP1, SERPINA1, CXCL1, CSF1R,
FTH1, TGM1, MMP12, RPS6KA2, RNPEP, NTF3, CD83, PAX6, PER3, SMARCAL1, MORF4, SRL, PSMC5, LAMP1, SELE, CHRNA4, TCIRG1, ANKRD11, ITGAM, CCND1, PKM, LAMP2, ACE, GHR, CD59,
DACT2, KAZALD1, HLA-C, IGF1R, PARP8, HEY1, MIR203A, HSPA4, GTF2IRD2, MIR146A, NFIX, CCR6, UBAC1, FERMT1, SERPINE1, TNFRSF1A, CRABP1, PGM1, MPZ, NOS3, CLCN5, CDH2, CA3, PVALB, DEFB114,
AHR, PKLR, TRPV3, TCTN2, MPIG6B, SKP1, CA1, PPARG, FTL, KRT16, PLA2G1B, PRKAR1A, IL1R1, MMP10, ANGPT1, LGALS1, BCORL1, PHB2, TRIM37, OPA1, NOTCH3, DES, TGFBI, GNAS, CTDSP2,
CHRD, ESAM, NELL1, DLX4, ARHGEF19, F11, GFAP, AIRE, U2SURP, ITGB8, ATE1, CTNNB1, IFT88, BLOC1S3, F2RL1, NUB1, DECR1, BAZ1A, SATB2, HOXA2, SCUBE1, TNN, MUC5B, GPX1, PARP6,
CKAP2, FGF20, CSPG5, PAPLN, DEFA4, PSD, KRT7, CXCL2, FBLN1, ATP6V0A2, NIPBL, SRC, MLANA, HM13, SLURP1, AGER, P2RX2, HERC2, ACP5, RHBDL2, ERP29, CFTR, LOXL3, KRTAP1-3, BPIFB2,
TRPS1, GFRAL, SPG7, RSPO4, LRRC15, BCAN, PADI2, CCNB1, BARX2, ITGB7, KRTAP1-1, CMA1, PTGES3, COL3A1, NF1, CLDN15, SYNC, TBX22, KDM6B, NOTCH4, DLK1, GSAP, GPX5, EPHA4, GPX4,
SRPX2, G6PD, WNT1, CLEC4F, ACVR1, LTBP3, PDLIM7, RCL1, HPR, SCN3A, CES2, TJP2, COL2A1, SFRP1, PLXNC1, ALLC, NMU, MECOM, UTP25, IARS1, COL11A1, BIRC3, RUNX3, OSGIN1, BMI1,
ITGB2, PSD2, TACR1, BAD, LTBP2, MDH1, HTRA1, TMCO1, IFNGR1, AJAP1, DPP4, GAL, COL10A1, DEFA1B, EDNRA, TMEM245, WRAP53, HRH1, OAZ1, CYP1A1, LMBR1, CLDN4, FUZ, ITGAL, MTNR1A,
CLSTN1, CA11, MOAP1, BCL11B, SPPL2A, ITM2A, PLXNB3, CELSR1, KDM2B, RGMB, FGF14, RPL21, CYP26B1, UNC50, FAM20B, FHL2, DACT3, RECK, FZD3, DACT1, PLXNB2, IGHG1, DPYSL4, RBP2, ATG12,
CRABP2, TRAF4, ANKK1, STPG1, PTPRF, MBD1, TUBA1B, CEBPZ, FGF12, SV2C, PRTG, KITLG, JAG2, CLPB, ROCK1P1, HRK, ONECUT3, CHD3, GABRB1, EVX2, GFPT2, DNAJB6, FGF16, PTGDS, TENT5A,
PCSK9, PNMA1, TLR6, DPM1, PIGP, NCAN, NDUFA5, KIF5B, MATN2, SLC20A1, ATP6V1B2, ROCK1, EVX1, PLXNA1, HGFAC, PLXNB1, EXOC3, EXOC2, TRPM3, PTGES2, GGA1, HOXC13, AGK, SEMA3F, WLS,
SHOX2, AQP5, VPS11, TRAF1, BPIFA2, MIR214, ZNF84, DNAJA1, SCRG1, BCL2, HOXD12, NRP2, NACA3P, ALMS1, TPP2, NRTN, ITSN1, RNASE7, IL18, TMSB4X, TJP3, CYP1B1, MAPK8IP2, DICER1, CACNA2D1,
DEFA1, PADI4, POLDIP3, ATG7, KCNJ6, COPB2, FOXJ1, BAG6, SLA, FLNB, ERCC8, CD40, WNT3, JAK1, PCSK6, TIA1, CYP26A1, UBXN11, NRP1, BMPER, SLC20A2, RPAIN, KRT15, RIGI, MMP26,
BDKRB2, GORAB, HPSE, ATG5, ARHGAP17, OPRPN, TRPV4, RDX, C1orf174, PPIG, DNAJC10, KLK5, SIL1, CXCR1, NECTIN1, SENP6, SEMA3B, DAG1, BBS4, EFNA4, EPHA8, SPAG11A, ST6GAL2, CLU, LAMA5,
SPOCK3, COL14A1, RAB7A, IL13, SDF4, EPRS1, TLR5, COL8A1, CHRNB1, IDO1, MSN, SV2B, CEACAM7, TAB1, RUNX1, CSF3R, PMF1, HLA-DRB4, SIX5, NFKBID, APLF, PRB2, CDH18, DNAJC3, RALB,
LRRTM3, COLEC10, UAP1, THUMPD2, OPN5, SDC3, SIX4, SLC7A5, BMPR1B, MED12, SMURF1, SEMA6B, MAP1LC3A, MTX3, TNFSF14, RPS27L, MIR32, NEIL3, DCC, LDB2, UBE2M, PSAT1, KRT2, CALM3, CALM2,
SRSF1, CALM1, CIP2A, KIF3A, TRAF3, NFE2L1, S100A2, SASH1, RAB23, ZNF185, GNPDA2, ASIC2, PPP3R1, LOXL2, AOC3, UTP3, ITGB5, MMD2, LGR6, DKK3, PELP1, STAT2, NAMPT, OCM2, MAGEC1,
DERA, NEO1, OCM, USF1, ACP4, CES3, IL6R, ESR2, FZD2, LARGE2, MYBL1, GET4, RAB4A, FLII, RETN, SEMA3D, GFRA1, MRC2, ITGA2B, HAS3, PLXNA3, BBX, HMX2, ARSD, TNFRSF10A,
MAGEA6, RSPO2, PARP14, ACAP3, NUCLEOLIN, CD58, SAMD8, ADIPOR1, LORICRIN, CCN1, OR10A4, RELN, RBP1, SLC4A9, DDB1, PLXNA4, KRT3, DNAI1, CDYL, SMARCB1, ARSL, CABIN1, FGFR1OP2, RFX1, CERT1,
SNRPD2, HEXB, TREM1, SLC6A20, BIRC2, WNT11, XBP1, IK, A2M, SFRP2, B3GAT1, WDR5, CLEC12A, GP5, CREB3L1, SH3BP5, WRAP73, SPAG11B, CD40LG, TICAM2, SERPINB6, CSTA, SEL1L, MMP11, IRAK3,
ACKR5, PTPN11, INSC, MEP1B, GADD45G, MEP1A, NKX2-6, NUMB, LSM5, IRX1, CTRC, ATP13A1, HEXD, SERP1, CST11, DNAJC5, PAXBP1, BCHE, ZBTB48, VMAC, CDNF, CSN3, MMP15, SLC34A3, CCR1,
CRIPTO, ALX4, GALP, TFF3, MIR4315-2, MIR4315-1, CPSF4, PSPH, NCOA1, ZNF629, ZNF763, ZNF501, ZNF569, UPK1A, SOCS6, FMO3, ZNF44, GANAB, ENTPD5, EFNA3, PIK3CG, MAP4K3, GLDN, HRC, ZNF436,
ATP8A2, BCL6B, HYLS1, COPG1, MDK, DNPH1, AMOTL2, IL19, PRG2, PDHA1, KRT24, GLRB, ZIC5, COLEC12, GJB5, NME3, NME4, PCDH19, ZNF92, P4HTM, SNRPD1, TGM3, RNF34, NAPG, CPB1,
HEBP2, CLNK, NAT10, DCAF7, PRSS1, PTBP3, PSMD14, MYL6, GZMK, FBXO8, CD74, PART1, OSMR, DSE, FCAR, NCBP3, SEMA5A, OR1J2, PDE4DIP, CYP3A7, EFNA2, PTTG1, CCDC85B, NRG2, GRIK4,
PITX1, DSC1, SNTB2, HSP90AA1, PITRM1, EEA1, YIPF4, PELI1, IGF2R, ARHGEF16, BCLAF1, FAT1, IGHV3-30, TINAG, DUSP4, TWSG1, LRRTM1, CPA6, SHF, EPHA7, EPHA3, DSC3, DAND5, KIF23, ALDH1A2,
TDRD6, SLC45A2, MRPL58, AAMP, HAS2, PIK3CA, ADM, SMAD1, PSMG3, C5AR1, CHURC1, ZKSCAN7, CRYAA, LY86, ACVR1B, MPG, ADAMTS18, ADAM8, WRN, CD14, DNAJC15, CLPP, CSTB, BIRC5, ATP6AP1,
EGR3, TCTA, PSG1, CTSE, MYH8, ROBO1, RPS27, LSR, PCOLCE, IL17RE, SEMA4D, TLR10, SPTLC3, LCN2, MITF, EIF3A, ALCAM, CACNA1C, NEFM, SNRNP70, HSH2D, SP3, RHOQ, S1PR1, AOC2,
AIFM1, BMP8A, NOCT, TRPV5, KLHL27, YJU2B, EFNA1, BEND5, NPB, DIABLO, IL17RD, HVCN1, FRS2, PGK1, DCSTAMP, ALYREF, KLKB1, ZNF77, BANP, SERTAD1, CA14, TLR3, CKS2, CEL, SPRR3,
IL13RA1, SPAG5, ARHGDIA, GALK1, NAT8, IL34, SEC14L2, HSPA6, PARP15, EGFL6, LAMC2, GJB4, SFRP5, BEST1, MIRLET7B, TYK2, MOCS2, SLC8A2, DOCK3, MIOX, NT5E, EXOSC8, AKR1C3, PTPN2, TOP3A,
RLN1, PGAM2, TECR, CALCB, BHLHE22, NDUFS4, TNFRSF25, SETD2, PTPRR, DAOA, MGAT4C, CD82, MAB21L2, BCAM, GH2, MAZ, RRM2, APC, IL17F, DVL1, SLC29A3, SHOC2, ENG, CD1A, SLC35E2B,
LEO1, RING1, GJA5, IRF3, ITPKA, CYP26C1, NAGA, COPB1, HTN3, CPSF3, XPNPEP1, MATN3, MAPK13, CHKA, PGAM1, TNFRSF1B, MAPK6, CXCR6, MYH3, MDM2, NAA10, SLC17A7, EN2, AZU1, BPGM,
LARS1, BOP1, TRIP12, CEACAM6, BRINP3, IL23A, SMCP, SLC26A4, WAC, SPAG7, SLC71A1, STAT1, PRG4, TAAR8, ADCY6, HPN, EFEMP2, DPF2, LRP6, SLC7A11, RAC2, BMP8B, CRCP, IL1RAP, PRC1,
RAB17, TXLNG, GRK1, UGP2, ST7, S100A12, PRTN3, CCL16, CLMP, TEX101, WDHD1, JAK3, TANC2, FGFR4, PDGFRB, BAMBI, NME2, HTR5A, SALL4, IGF2BP3, CCL23, SLC24A1, ITGA4, PTPRC, PDZRN4,
SPTBN1, TMSB10, PDLIM1, TAC4, KHDRBS3, ERC2, BEST3, PCDH9, TCF4, KRT33A, ETV4, OR6B2, GDF2, BLOC1S4, DNM2, ARX, NFKBIE, ATP11A, SLC6A15, CAST, RPS8, CEACAM5, ADGRB1, IL12B, CXCR2,
CD22, BCL2L11, CXCR4, SYCN, IKBKE, CD274, HCN3, FCGR2A, GPX3, SETD1A, PIP, BMP5, RERE, FAIM2, SUGP1, MAP2K3, FGFR3, TNXA, MTOR, TNXB, MMP17, HLX, COPA, EPGN, IL12A,
ADAMTS4, CXCL16, TBX2, CDK4, MAP2K6, SGTA, NEK4, MAP1B, TIPARP, NKD2, CYP27B1, CRADD, CD180, FES, JAK2, ADGRE2, HECA, ATP2B1, CA13, PRSS12, TLE5, TP53BP2, AQP2, SIAE, OXA1L,
SP1, FICD, LEP, ASXL1, CMKLR1, GRN, EPHB3, SELL, CHN2, UNG, EPHA2, SOX10, PFKM, VEGFC, EPCAM, COL11A2, MIR19A, WNT16
